Organism: Homo sapiens
Source: Alliance of Genome Resources disease annotations
Evidence codes: IAGP association of genotype and phenotype; IEA electronic annotation

Associated genes (6):
- EFTUD2 (elongation factor Tu GTP binding domain containing 2): implicated via orthology, IEA based on eftud2 (Dre)
- NOLC1 (nucleolar and coiled-body phosphoprotein 1): implicated via orthology, IEA based on nolc1 (Dre)
- POLR1B (RNA polymerase I subunit B): implicated via orthology, IEA based on polr1b (Dre)
- POLR1C (RNA polymerase I and III subunit C): implicated via orthology, IEA based on polr1c (Dre)
- POLR1D (RNA polymerase I and III subunit D): implicated via orthology, IEA based on polr1d (Dre)
- TCOF1 (treacle ribosome biogenesis factor 1): implicated, IAGP PMID:9096354 | implicated via orthology, IEA based on Tcof1 (Mmu)

Disease: Treacher Collins syndrome
A syndrome that is characterized by bilateral and symmetric downslanting palpebral fissures, malar hypoplasia, micrognathia, and external ear abnormalities.
Identifier: DOID:2908
Synonyms: Franceschetti syndrome; Mandibulofacial Dysostosis (MFD1); MFD1; TCS
Parent terms: is a autosomal dominant disease; is a syndrome; is a Mandibulofacial Dysostosis
Child terms with annotated genes: Treacher Collins syndrome 1 (1); Treacher Collins syndrome 2 (2); Treacher Collins syndrome 3 (1); Treacher Collins syndrome 4 (1)
